# regulation of respiratory gaseous exchange

Organism: Homo sapiens
Source: Gene Ontology annotations
Aspect: biological process
Evidence codes: IEA electronic annotation; ISS sequence or structural similarity

Any process that modulates the frequency, rate or extent of the process of gaseous exchange between an organism and its environment.

Genes annotated directly (2):
- PASK (PAS domain containing serine/threonine kinase): involved in, ISS; IEA
- NTSR1 (neurotensin receptor 1): involved in, IEA

Further genes annotated to more specific terms (13):
ADORA1, ATP1A2, FTO, GRP, GRPR, MTG1, MTG2, NLGN2, NLGN3, NMB, NMBR, PHOX2B, TSHZ3

Identifier: GO:0043576
Parent terms: is a regulation of multicellular organismal process
Regulates: regulates respiratory gaseous exchange by respiratory system
Child terms with annotated genes: regulation of respiratory system process (9); positive regulation of respiratory gaseous exchange (4)
